Organism: Rattus norvegicus
Source: Alliance of Genome Resources disease annotations
Evidence codes: IAGP association of genotype and phenotype; IDA direct assay; IEA electronic annotation; IEP expression pattern; IMP mutant phenotype

Associated genes (85):
- Adra1a (adrenoceptor alpha 1A): implicated via orthology, IEA based on dop-4 (Cel)
- Adra2a (adrenoceptor alpha 2A): implicated via orthology, IEA based on ADRA2A (Hsa)
- Ankk1 (ankyrin repeat and kinase domain containing 1): implicated via orthology, IEA based on ANKK1 (Hsa)
- Apbb1 (amyloid beta precursor protein binding family B member 1): implicated via orthology, IEA based on APBB1 (Hsa)
- Apc2 (APC regulator of WNT signaling pathway 2): implicated via orthology, IEA based on APC2 (Hsa)
- Arrb2 (arrestin, beta 2): implicated via orthology, IEA based on ARRB2 (Hsa)
- Bdnf (brain-derived neurotrophic factor): marker, IEP PMID:25155311
- Cacna2d1 (calcium voltage-gated channel auxiliary subunit alpha2delta 1): implicated via orthology, IEA based on unc-36 (Cel)
- Cacna2d2 (calcium voltage-gated channel auxiliary subunit alpha2delta 2): implicated via orthology, IEA based on unc-36 (Cel)
- Cacna2d3 (calcium voltage-gated channel auxiliary subunit alpha2delta 3): implicated via orthology, IEA based on unc-36 (Cel)
- Cacna2d4 (calcium voltage-gated channel auxiliary subunit alpha2delta 4): implicated via orthology, IEA based on unc-36 (Cel)
- Cck (cholecystokinin): implicated via orthology, IEA based on CCK (Hsa)
- Chrm5 (cholinergic receptor, muscarinic 5): implicated via orthology, IEA based on CHRM5 (Hsa)
- Chrna10 (cholinergic receptor nicotinic alpha 10 subunit): implicated via orthology, IEA based on acr-21 (Cel)
- Chrna3 (cholinergic receptor nicotinic alpha 3 subunit): implicated via orthology, IEA based on CHRNA3 (Hsa)
- Chrna4 (cholinergic receptor nicotinic alpha 4 subunit): implicated via orthology, IEA based on CHRNA4 (Hsa)
- Chrna5 (cholinergic receptor nicotinic alpha 5 subunit): implicated via orthology, IEA based on CHRNA5 (Hsa)
- Chrna6 (cholinergic receptor nicotinic alpha 6 subunit): implicated via orthology, IEA based on CHRNA6 (Hsa)
- Chrna7 (cholinergic receptor nicotinic alpha 7 subunit): implicated via orthology, IEA based on acr-11 (Cel), acr-15 (Cel), acr-16 (Cel), acr-19 (Cel), acr-
- Chrna9 (cholinergic receptor nicotinic alpha 9 subunit): implicated via orthology, IEA based on acr-21 (Cel)
- Chrnb3 (cholinergic receptor nicotinic beta 3 subunit): implicated via orthology, IEA based on CHRNB3 (Hsa)
- Chrnb4 (cholinergic receptor nicotinic beta 4 subunit): implicated via orthology, IEA based on CHRNB4 (Hsa)
- Comt (catechol-O-methyltransferase): implicated via orthology, IEA based on COMT (Hsa)
- Creb1 (cAMP responsive element binding protein 1): marker via orthology, IEA based on CREB1 (Hsa)
- Cyp2a3 (cytochrome P450, family 2, subfamily a, polypeptide 3): implicated via orthology, IEA based on CYP2A6 (Hsa)
- Cyp2b1 (cytochrome P450, family 2, subfamily b, polypeptide 1): implicated via orthology, IEA based on CYP2B6 (Hsa)
- Cyp2b12 (cytochrome P450, family 2, subfamily b, polypeptide 12): implicated via orthology, IEA based on CYP2B6 (Hsa)
- Cyp2b14 (cytochrome P450, family 2, subfamily b, polypeptide 14): implicated via orthology, IEA based on CYP2B6 (Hsa)
- Cyp2b15 (cytochrome P450, family 2, subfamily b, polypeptide 15): implicated via orthology, IEA based on CYP2B6 (Hsa)
- Cyp2b2 (cytochrome P450, family 2, subfamily b, polypeptide 2): implicated via orthology, IEA based on CYP2B6 (Hsa)
- Cyp2b21 (cytochrome P450, family 2, subfamily b, polypeptide 21): implicated via orthology, IEA based on CYP2B6 (Hsa)
- Cyp2b3 (cytochrome P450, family 2, subfamily b, polypeptide 3): implicated via orthology, IEA based on CYP2B6 (Hsa)
- Ddc (dopa decarboxylase): implicated via orthology, IEA based on bas-1 (Cel); IEA based on DDC (Hsa)
- Drd2 (dopamine receptor D2): implicated via orthology, IEA based on DRD2 (Hsa); IEA based on DRD2 (Hsa), dop-2 (Cel)
- Drd3 (dopamine receptor D3): implicated via orthology, IEA based on dop-2 (Cel)
- Drd4 (dopamine receptor D4): implicated via orthology, IEA based on DRD4 (Hsa)
- Egfr (epidermal growth factor receptor): marker, IEP PMID:21475988
- Fignl1 (fidgetin-like 1): implicated via orthology, IEA based on FIGNL1 (Hsa)
- Fos (Fos proto-oncogene, AP-1 transcription factor subunit): marker, IEP PMID:15026155; IEP PMID:22048468; IEP PMID:9789813 | marker via orthology, IEA based on FOS (Hsa)
- Fosb (FosB proto-oncogene, AP-1 transcription factor subunit): marker, IEP PMID:17333132
- Gabbr1 (gamma-aminobutyric acid type B receptor subunit 1): implicated via orthology, IEA based on GABBR1 (Hsa)
- Gabbr2 (gamma-aminobutyric acid type B receptor subunit 2): implicated via orthology, IEA based on GABBR2 (Hsa) | marker, IEP PMID:16794563
- Galr1 (galanin receptor 1): implicated via orthology, IEA based on GALR1 (Hsa)
- Gdnf (glial cell derived neurotrophic factor): marker, IEP PMID:25155311
- Grin2b (glutamate ionotropic receptor NMDA type subunit 2B): implicated via orthology, IEA based on GRIN2B (Hsa)
- Grm5 (glutamate metabotropic receptor 5): implicated via orthology, IEA based on GRM5 (Hsa)
- Hcrt (hypocretin neuropeptide precursor): marker via orthology, IEA based on HCRT (Hsa)
- Htr1a (5-hydroxytryptamine receptor 1A): marker, IEP PMID:22921986
- Htr1b (5-hydroxytryptamine receptor 1B): implicated via orthology, IEA based on HTR1B (Hsa)
- Htr2a (5-hydroxytryptamine receptor 2A): implicated via orthology, IEA based on HTR2A (Hsa) | implicated, IMP PMID:22342986
- Htr2c (5-hydroxytryptamine receptor 2C): implicated, IDA PMID:22342986
- Htr3a (5-hydroxytryptamine receptor 3A): implicated via orthology, IEA based on HTR3A (Hsa)
- Il1rn (interleukin 1 receptor antagonist): implicated via orthology, IEA based on IL1RN (Hsa)
- Lcp1 (lymphocyte cytosolic protein 1): implicated via orthology, IEA based on LCP1 (Hsa)
- LOC103691092 (cytochrome P450 2B9-like): implicated via orthology, IEA based on CYP2B6 (Hsa)
- Ncam1 (neural cell adhesion molecule 1): implicated via orthology, IEA based on NCAM1 (Hsa)
- Npy1r (neuropeptide Y receptor Y1): implicated via orthology, IEA based on NPY1R (Hsa)
- Npy2r (neuropeptide Y receptor Y2): implicated via orthology, IEA based on NPY2R (Hsa) | marker, IEP PMID:21195134
- Nr3c1 (nuclear receptor subfamily 3, group C, member 1): implicated via orthology, IEA based on NR3C1 (Hsa)
- Nrg1 (neuregulin 1): implicated via orthology, IEA based on NRG1 (Hsa)
- Nrxn3 (neurexin 3): implicated via orthology, IEA based on NRXN3 (Hsa)
- Ntrk2 (neurotrophic receptor tyrosine kinase 2): implicated via orthology, IEA based on NTRK2 (Hsa) | marker, IEP PMID:16794563
- Nts (neurotensin): implicated, IDA PMID:18687313
- Oprl1 (opioid related nociceptin receptor 1): implicated, IAGP PMID:34854073; IMP PMID:34854073; IAGP (Oprl1<m1Hubr>) PMID:34854073
- Oprm1 (opioid receptor, mu 1): implicated via orthology, IEA based on OPRM1 (Hsa)
- Pdyn (prodynorphin): marker, IEP PMID:27430399
- Plcb4 (phospholipase C, beta 4): implicated via orthology, IEA based on egl-8 (Cel)
- Pnoc (prepronociceptin): marker, IEP PMID:27430399
- Pomc (proopiomelanocortin): implicated via orthology, IEA based on POMC (Hsa)
- Rabep2 (rabaptin, RAB GTPase binding effector protein 2): marker, IEP PMID:9789813
- Rad52 (RAD52 DNA repair protein): implicated via orthology, IEA based on RAD52 (Hsa)
- Rapgef3 (Rap guanine nucleotide exchange factor 3): implicated via orthology, IEA based on RAPGEF3 (Hsa)
- Rptor (regulatory associated protein of MTOR, complex 1): implicated via orthology, IEA based on RPTOR (Hsa)
- Slc1a2 (solute carrier family 1 member 2): implicated, IDA PMID:27060486 | marker, IEP PMID:29753887
- Slc6a3 (solute carrier family 6 member 3): implicated via orthology, IEA based on SLC6A3 (Hsa)
- Slc7a11 (solute carrier family 7 member 11): marker, IEP PMID:29753887
- Th (tyrosine hydroxylase): implicated via orthology, IEA based on cat-2 (Cel)
- Tlr3 (toll-like receptor 3): marker via orthology, IEA based on TLR3 (Hsa)
- Tph1 (tryptophan hydroxylase 1): implicated via orthology, IEA based on TPH1 (Hsa)
- Trpc1 (transient receptor potential cation channel, subfamily C, member 1): implicated via orthology, IEA based on trp-2 (Cel)
- Trpc3 (transient receptor potential cation channel, subfamily C, member 3): implicated via orthology, IEA based on trp-1 (Cel)
- Trpc4 (transient receptor potential cation channel, subfamily C, member 4): implicated via orthology, IEA based on trp-2 (Cel)
- Trpc5 (transient receptor potential cation channel, subfamily C, member 5): implicated via orthology, IEA based on trp-2 (Cel)
- Trpc7 (transient receptor potential cation channel, subfamily C, member 7): implicated via orthology, IEA based on trp-1 (Cel)
- Ttc12 (tetratricopeptide repeat domain 12): implicated via orthology, IEA based on TTC12 (Hsa)

Disease: nicotine dependence
A substance dependence that is characterized by a physical dependence on nicotine.
Identifier: DOID:0050742
Synonyms: Nicotine Use Disorder; Tobacco Dependence; tobacco use disorder
Parent terms: is a substance dependence
